# CEBPD (CCAAT enhancer binding protein delta)

Organism: Homo sapiens
Source: ChEA3 tissue library, heart
Content: genes co-expressed with the factor in samples of this tissue

Co-expressed genes (300):
CEBPB SERPINA3 CST3 CFD OSGIN1 CDC42EP4 ADCY3 BCL3 MKNK2 C11orf96 TNIP2 CHST7 CDK2AP2 FES FAM167B TMEM140 CD5L IGHV3-74 IRF7 SPR IGLV2-23 SPRY1 SERTAD1 C1R TMEM81
SBNO2 RP11-330H6.5 SHROOM1 MAP1LC3A CLDN5 TAMALIN SERPING1 SCARA5 PLA2G2A TCF24 RHOD BAG3 IL15RA CYGB SOCS3 MCRIP2 S1PR4 G0S2 ACVRL1 POR CSF1 JUNB RARRES1 JDP2 EPHX1
SERPINF1 PIM3 IGKV2-24 FFAR3 LCN10 KCNK7 OAF SLC43A3 TYMP BGLAP GPR4 TNFRSF1A MID1IP1 CCND3 NDRG1 NBL1 ESRRA FMO3 FAM20C GGT5 NDUFB2 GPX3 RAB3IL1 CPTP MAF1
SAP25 RPS19BP1 C1QTNF1 HS6ST1 NR1H2 BATF3 NPTX2 TSSC4 INAFM1 PHF1 APOD RASL11A CSRNP1 NENF DNAJB2 BCL6 ITPRIP LSM10 LYSMD2 TDRD10 FOSL2 C3 DUSP26 VPS4A DUSP8
JMJD6 CTSL PTGER4 BTBD6 GSN CALHM2 LGALS3 GSDMD SLC66A2 ZNF524 MAP3K6 HSPA1A PWWP2B SH3GL1P3 SLC25A28 PHC2 C1orf105 DEPP1 MAFF GPR153 TMEM204 UBE2B DCN NFIL3 RP3-399J4.1
DTX1 NKAPL AGPAT2 C7 VEGFD ZNF358 AL513523.1 AL513523.2 XBP1 IL3RA THBD EGFL7 CIAO2B RNASEH2C IFI35 MRPL34 TAS1R3 PPARG TMEM205 CTU1 GPAT2 CDR2L BCL7B PLAAT4 ATF4
DBNDD2 SSNA1 FBXW5 CIMAP1D PLIN2 COX14 TNS2 ETS2 LGI3 PAM16 AREG LCN6 CIMIP2C MIA PLSCR1 DUSP23 ROM1 NR1H3 IFRD2 ATOH8 TNFSF12 CHADL AIP MZT2B DOHH
TGFBR2 KLHL21 JUND TLE2 TGFBR3 RHOB IFNGR1 MBD3 MRPS24 IRS2 HMOX2 LRP3 COXFA4L2 IFITM2 PCDHB4 MBNL2 BATF CCDC107 NUDC CISD3 HSPA1B NME3 MGP TMEM70 GADD45G
SIGIRR SRRM3 PLPP3 TRMT61A SOX18 TRADD PTGDS PLPP1 COA8 POLR2J FAIM2 JTB GTF3A PNRC1 INTS15 CHST1 EGLN2 METRNL ABTB1 PROK2 FAM222A CENPB CH25H ZNF541 SIRT2
TUSC1 IGLV1-51 MSRB2 MRPL41 CHCHD10 KLF15 SIK1 RGMA ANKRD35 SLCO4A1 CIMAP1B GADD45GIP1 AURKAIP1 GEMIN8P4 TPRA1 DTNBP1 TMEM109 RNF122 JADE2 RAB20 BID FUNDC2 RP11-216L13.16 DLL1 FBXW4
CHCHD4 GLRX2 MOB3C ECH1 SRPX MAPK11 ANKRD9 TM2D3 TOB2 TNFRSF4 CHI3L2 MAN1A1 H2AJ SURF1 RAMP3 CST7 CCDC85B NDUFA13 MAFB FLOT1 ICOSLG ZFP36L2 WIF1 COL5A3 AQP3
EFNA1 POMC ABCA17P FAM43A SELENOK SNED1 IL6R GAS1 MAFK VSIG2 SOD1 FBXO31 ABHD14A HSPB8 TWIST2 COMTD1 PLEKHF1 SCO2 INHBB STOM NUMBL CHRD HVCN1 SCGB1D2 CH507-9B2.1
